Organism: Homo sapiens
Source: Harmonizome dataset CCLE Cell Line Gene CNV Profiles
Set type: cell line
Association: gene-cell line associations by copy number variation of gene across cell lines
Measurement: copy number variation by microarray

High copy number (14):
OR8U8 NEDD4L MAST4 SDC2 RPS5 PTPRT CECR2 DUBR SLC25A18 EYS SMAD4 PCDH9 OR2F2 CPA6

Low copy number (193):
IGLL1, FAM53B, FMO5, CAPN2, FAM86EP, MFHAS1, ERCC8, UBE2J2, MIR4761, GMEB2, SLAMF9, TPRG1, DRICH1, SPTLC3, NLRP2, CRBN, CST9L, MIR185, COMT, MYOM2, SLC7A2, ADGRV1, CHCHD10, MMP11, C22orf15,
LOC100128239, VPREB3, ZNF70, RGL4, GUSBP11, UBE2F, UBE2F-SCLY, PMM2, FUT8, PHACTR3, MPZL1, MIR3618, TRMT2A, RANBP1, ZDHHC8, LOC388849, LOC284865, LINC00896, FBXW4P1, TXNRD2, ACTN1, SLC2A14, REG1A, TOGARAM2, LIG1,
LINC00298, MIR1306, LINC02393, CES5AP1, ZDHHC8BP, MIF, SLC2A11, DERL3, MIF-AS1, SLC1A7, SOAT2, OR51I2, KLC3, CCDC57, CTSW, FIBP, CCDC85B, FOSL1, DGCR8, ARVCF, RSPH14, GNAZ, FCGR2B, TSPAN9, ANXA11,
KLF7, ADAD2, MUS81, TANGO2, ADGRD1, CLCNKB, SSBP2, COL5A1, FAM3B, SLFN13, CFL1, FSIP2, LDC1P, MYO10, P2RX6, LRRC74BNL, SLC7A4, P2RX6P, BCAR1, CPT1B, CHKB-CPT1B, SERPIND1, POLE, MIR648, FLJ41941,
SMARCB1, POM121L4P, CRKL, LOC100505718, KLHL22, DGCR6L, MIR1286, RTN4R, NIBAN1, LRRC74B, AIFM3, SNAP29, CARHSP1, SLC6A12, MICAL3, TMEM191A, ESPNP, RAB36, EFEMP2, ZNF74, B3GLCT, IQSEC3, THAP7-AS1, LOC283335, YEATS2,
DGCR11, SCARF2, THAP7, LZTR1, CELA3A, RORA, MED15, CDH23, STARD13, DGCR5, THSD7A, ECE1, CLCNKA, HSPB7, TIAM1, EIF4B, TBC1D16, EIF3B, KCNQ1, DGCR2, MIR5692A1, MAMLD1, RBMS3, ANKRD62P1-PARP4P3, CARMIL1,
C1orf94, TRIM52, ATP2C2, HSFY1P1, TNS2, LINC00290, DGCR6, CCT8L2, LRP5L, GRID1, HDHD5-AS1, TMEM121B, REEP1, PI4KA, ATXN1, ADA2, DOCK8, IL17RA, CECR7, CALHM2, CYP2E1, GAS7, HDHD5, LOC643542, GAB4,
HAR1B, HAR1A, TMEM191B, PI4KAP1, ERCC2, PDCD11, NBPF11, RIMBP3, TPTEP1, SNORD96A, BCR, MIR548AJ2, ANKS1B, SMOC2, ENTREP2, ALOX5AP, XKR3, SNORD95

Set: F5
Human malignant meningioma cell line. (BRENDA Tissue and Enzyme Source Ontology, BTO_0004530)
